# nucleus-vacuole junction assembly

Organism: Schizosaccharomyces pombe
Source: Gene Ontology annotations
Aspect: biological process
Evidence codes: IBA biological aspect of ancestor; IEA electronic annotation

The aggregation, arrangement and bonding together of a set of components to form a nucleus-vacuole junction (NVJ), membrane contact sites formed between the vacuole membrane and the outer nuclear membrane. In S. cerevisiae these contacts are mediated through direct physical interaction between Vac8p and Nvj1p. The NVJ plays roles in piecemeal microautophagy of the nucleus and in the cytoplasm-to-vacuole targeting pathway.

Genes annotated directly (1):
- vac8 (protein Vac8): involved in, IEA; IBA

Identifier: GO:0071562
Synonyms: nucleus-vacuole junction formation; NV junction assembly; NV junction formation; NVJ assembly; NVJ formation
Parent terms: is a cellular component assembly; is a organelle localization by membrane tethering
